Organism: Homo sapiens
Source: Gene Ontology annotations
Aspect: biological process
Evidence codes: IBA biological aspect of ancestor; IDA direct assay; IEA electronic annotation

Genes annotated directly (8):
- AK4P3 (adenylate kinase 4 pseudogene 3): involved in, IBA; IEA
- AK1 (adenylate kinase 1): involved in, IEA
- AMPD1 (adenosine monophosphate deaminase 1): involved in, IBA
- AK3 (adenylate kinase 3): involved in, IDA PMID:11485571; IBA; IEA
- AK4 (adenylate kinase 4): involved in, IDA PMID:19766732; IBA; IEA
- AMPD3 (adenosine monophosphate deaminase 3): involved in, IBA; IEA
- AMPD2 (adenosine monophosphate deaminase 2): involved in, IBA; IEA
- AK2 (adenylate kinase 2): involved in, IEA

Further genes annotated to more specific terms (17):
ADA, ADK, ADSL, ADSS1, ADSS2, APRT, ATIC, GART, HPRT1, NT5C1A, NT5C1B, NT5E, NUDT2, PAICS, PFAS, PPAT, XDH

GO term: AMP metabolic process
The chemical reactions and pathways involving AMP, adenosine monophosphate.
Identifier: GO:0046033
Synonyms: AMP metabolism
Parent terms: is a purine ribonucleotide metabolic process; is a purine ribonucleoside monophosphate metabolic process
Child terms with annotated genes: AMP biosynthetic process (13); AMP catabolic process (6)
